Organism: Homo sapiens
Source: Gene Ontology annotations
Aspect: cellular component
Evidence codes: IBA biological aspect of ancestor; IDA direct assay

Genes annotated directly (3):
- NEK10: part of, IDA PMID:20956560; IBA
- IGF1R (insulin like growth factor 1 receptor): part of, IDA PMID:1846292
- MAP3K5: part of, IDA PMID:15983381

Further genes annotated to more specific terms (167):
ACVR1, ACVR1B, ACVR1C, ACVR2A, ACVR2B, AKAP14, AKAP4, AMH, AMHR2, ATG101, ATG13, AZI2, BCCIP, C9orf72, CAB39, CCNA1, CCNA2, CCNB1, CCNB2, CCNB3, CCNC, CCND1, CCND2, CCND3, CCNE1,
CCNE2, CCNF, CCNG1, CCNG2, CCNH, CCNI, CCNI2, CCNJ, CCNJL, CCNK, CCNL1, CCNL2, CCNO, CCNP, CCNQ, CCNT1, CCNT2, CCNY, CDC7, CDK1, CDK10, CDK11A, CDK11B, CDK12, CDK13,
CDK14, CDK15, CDK16, CDK17, CDK18, CDK19, CDK2, CDK3, CDK4, CDK5, CDK5R1, CDK5R2, CDK6, CDK7, CDK8, CDK9, CDKN1A, CDKN2D, CHUK, CKS1B, CKS2, CNPPD1, CSNK2A1, CSNK2A2, CSNK2A3,
CSNK2B, DAPK1, DBF4, DBF4B, ERC1, ERCC2, ERCC3, ERN1, GTF2H1, GTF2H2, GTF2H2C, GTF2H3, GTF2H4, GTF2H5, IFIT5, IKBKB, IKBKE, IKBKG, INS, INSR, INSRR, IRAK1, IRAK2, IRAK4, IRS1,
KRAS, LAS1L, MAP3K7, MED12, MED13, MMS19, MNAT1, MYD88, PARD3, PARD6A, PCNA, PHKA1, PHKA2, PHKB, PHKG1, PHKG2, PRKAA1, PRKAA2, PRKAB1, PRKAB2, PRKACA, PRKACB, PRKACG, PRKAG1, PRKAG2,
PRKAG3, PRKAR1A, PRKAR1B, PRKAR2A, PRKAR2B, PRKCI, PRKDC, PRKX, PSG9, PYCARD, PYDC1, RAF1, RB1, RB1CC1, SESN2, SMCR8, SMG1, SMG8, SMG9, SNW1, STING1, STK11, STRADA, STRADB, TAB1,
TAB2, TAB3, TANK, TBC1D5, TBK1, TBKBP1, TGFB1, TGFB3, TGFBR1, TGFBR2, TRAF3, TRIM40, ULK1, UVRAG, XRCC5, XRCC6, ZBTB7A

GO term: protein kinase complex
A protein complex which is capable of protein kinase activity.
Identifier: GO:1902911
Parent terms: is a transferase complex, transferring phosphorus-containing groups
Child terms with annotated genes: insulin receptor complex (5); nucleotide-activated protein kinase complex (11); Las1 complex (1); serine/threonine protein kinase complex (155)
